Mus caroli: curated Gene Ontology annotations
Source: UniProt-GOA
Evidence codes: ISS sequence or structural similarity

Mre11 complex (cellular component, GO:0030870)
- Sp100 (Nuclear autoantigen Sp-100): colocalizes with, ISS

PML body (cellular component, GO:0016605)
- Sp100: located in, ISS

cytoplasm (cellular component, GO:0005737)
- Ahr (Aryl hydrocarbon receptor): located in, ISS
- Sp100: located in, ISS

nuclear aryl hydrocarbon receptor complex (cellular component, GO:0034753)
- Ahr: is active in, ISS

nucleus (cellular component, GO:0005634)
- Ahr: located in, ISS; is active in, ISS
- Sp100: located in, ISS

peroxisome (cellular component, GO:0005777)
- Nudt19 (Acyl-coenzyme A diphosphatase NUDT19): located in, ISS

butyryl-CoA catabolic process (biological process, GO:0044580)
- Nudt19: involved in, ISS

cellular response to 3-methylcholanthrene (biological process, GO:1904682)
- Ahr: involved in, ISS

circadian regulation of gene expression (biological process, GO:0032922)
- Ahr: involved in, ISS

coenzyme A catabolic process (biological process, GO:0015938)
- Nudt19: involved in, ISS

malonyl-CoA catabolic process (biological process, GO:2001294)
- Nudt19: involved in, ISS

medium-chain fatty-acyl-CoA catabolic process (biological process, GO:0036114)
- Nudt19: involved in, ISS

negative regulation of DNA-templated transcription (biological process, GO:0045892)
- Ahr: involved in, ISS

negative regulation of T cell mediated immune response to tumor cell (biological process, GO:0002841)
- Ahr: involved in, ISS

negative regulation of endothelial cell migration (biological process, GO:0010596)
- Sp100: involved in, ISS

negative regulation of protein export from nucleus (biological process, GO:0046826)
- Sp100: involved in, ISS

positive regulation of DNA-templated transcription (biological process, GO:0045893)
- Ahr: involved in, ISS

positive regulation of transcription by RNA polymerase II (biological process, GO:0045944)
- Ahr: involved in, ISS

propionyl-CoA metabolic process (biological process, GO:1902858)
- Nudt19: involved in, ISS

regulation of DNA-templated transcription (biological process, GO:0006355)
- Ahr: involved in, ISS

regulation of Fas signaling pathway (biological process, GO:1902044)
- Sp100: involved in, ISS

regulation of adaptive immune response (biological process, GO:0002819)
- Ahr: involved in, ISS

regulation of angiogenesis (biological process, GO:0045765)
- Sp100: involved in, ISS

regulation of extrinsic apoptotic signaling pathway via death domain receptors (biological process, GO:1902041)
- Sp100: involved in, ISS

response to xenobiotic stimulus (biological process, GO:0009410)
- Ahr: involved in, ISS

succinyl-CoA catabolic process (biological process, GO:1901289)
- Nudt19: involved in, ISS

telomere maintenance (biological process, GO:0000723)
- Sp100: involved in, ISS

transcription by RNA polymerase II (biological process, GO:0006366)
- Ahr: involved in, ISS

E-box binding (molecular function, GO:0070888)
- Ahr: enables, ISS

coenzyme A diphosphatase activity (molecular function, GO:0010945)
- Nudt19: enables, ISS

double-stranded RNA binding (molecular function, GO:0003725)
- Oas1b (2'-5'-oligoadenylate synthetase 1 domain-containing protein): enables, ISS

magnesium ion binding (molecular function, GO:0000287)
- Nudt19: enables, ISS

nuclear receptor activity (molecular function, GO:0004879)
- Ahr: contributes to, ISS; enables, ISS

protein heterodimerization activity (molecular function, GO:0046982)
- Ahr: enables, ISS

protein homodimerization activity (molecular function, GO:0042803)
- Ahr: enables, ISS

sequence-specific double-stranded DNA binding (molecular function, GO:1990837)
- Ahr: enables, ISS
